Organism: Homo sapiens
Source: Enrichr library Rare Diseases AutoRIF ARCHS4 Predictions
Set type: genes associated with a disease
Resource: https://amp.pharm.mssm.edu/geneshot/

Genes (200):
ABCD1, ACP2, ACSL1, ADORA2A, ADPRH, AMPD3, ANAPC2, ANXA11, AP5B1, APOBR, ARAP1, ARHGEF2, ATF5, BCL3, C1QA, C1QC, C2, C3AR1, CAPG, CAPZB, CCR1, CCR5, CD14, CD163, CD274,
CD4, CD40, CD68, CEBPB, CH507-9B2.1, CHMP4B, CLCN7, CMTR1, CREG1, CSF1R, CSK, CTDSP1, CTSB, CTSD, CTSH, CTSZ, CYBA, CYP27A1, CYTH1, DHX58, DNM2, EFHD2, EHBP1L1, EHD1, ELF4,
ELL, EMILIN2, FBRS, FCGRT, FERMT3, FLVCR2, FMNL1, FTL, FURIN, GAA, GAK, GBP2, GMIP, GNAI2, GPR84, GRAMD1A, GRINA, GRK2, GRN, HCK, HCLS1, HELZ2, HLA-A, HLA-DRB1, ICAM1,
IFI30, IFNGR2, IKBKG, IL10RA, IL4R, IRF5, ISY1-RAB43, ITGAX, KHNYN, KLF13, LAMP1, LAP3, LAPTM5, LCP1, LGALS9, LILRB1, LILRB2, LILRB4, LITAF, LYN, MAN2B1, MAPKAPK2, MGAT1, MMP19, MOB3C,
MOGS, MSC, MYO1G, MYO9B, NCF2, NCKAP1L, NFKB1, NFKB2, NFKBIE, NINJ1, NOD2, NPL, NRROS, NUCB1, OGFR, OSCAR, PARP10, PARP12, PFKFB3, PIK3AP1, PIK3R5, PILRA, PIM3, PLAUR, PLEKHM2,
PLEKHO1, PLEKHO2, PNPLA6, PPM1M, PPP1R18, PPP6R1, PRKCD, PSAP, PTPN1, PTPN6, RAB20, RAB35, RAB5C, RAB7B, RAPGEF1, RELB, RHOG, RNF19B, RPS6KA1, RXRA, SBNO2, SDF4, SEPTIN9, SH3BP1, SIGLEC1,
SIGLEC9, SIRPA, SLAMF7, SLC15A3, SLC2A6, SLC43A2, SLC43A3, SLC66A2, SOCS1, SPHK1, SPI1, SQOR, SRC, STAT5A, STAT6, STK40, STX11, STXBP2, SUN2, TAP1, TBC1D2B, TCIRG1, TFEB, TGFB1, TGOLN2,
THEMIS2, TICAM1, TMBIM1, TMEM127, TNFAIP2, TNFRSF14, TNFRSF1B, TNIP1, TOM1, TPP1, TRAF1, TRIM25, TRIP10, TSPAN33, TYK2, TYMP, TYROBP, UNC93B1, UPF1, USF2, VASP, WDR81, ZC3H12A, ZDHHC5, ZNF710

Gene list: Hydatidosis
